Organism: Homo sapiens
Source: Harmonizome dataset HMDB Metabolites of Enzymes
Set type: metabolite
Association: protein-metabolite associations by manual literature curation
Measurement: association by literature curation

Genes (80):
ACAP1 ASAP1 ATP10A ATP10B ATP10D ATP11A ATP11B ATP11C ATP8A1 ATP8A2 ATP8B1 ATP8B2 ATP8B3 ATP8B4 ATP9A CAVIN2 INPP5D INPPL1 PIGA PIGB PIGC PIGF PIGG PIGH PIGL
PIGM PIGN PIGO PIGQ PIGS PIGT PIGU PIGV PIGW PIGX PIGY PIGZ PIK3C3 PIK3CA PIK3CB PIK3CD PIK3CG PIP4P1 PIP4P2 PISD PITPNA PITPNB PITPNC1 PITPNM1 PITPNM2
PITPNM3 PLA1A PLCB1 PLCB2 PLCB3 PLCB4 PLCD1 PLCD3 PLCD4 PLCE1 PLCG1 PLCG2 PLCH1 PLCH2 PLCXD1 PLCXD2 PLCXD3 PLCZ1 PLEKHA8 PLSCR1 PLSCR2 PLSCR3 PLSCR4 PLSCR5 PLTP
PREX1 PTDSS1 PTDSS2 PTEN TPTE2

Set: PIP(20:4(5Z,8Z,11Z,14Z)/18:1(9Z))
Link: http://www.hmdb.ca/metabolites/HMDB10018
